Organism: Saccharomyces cerevisiae S288C
Source: Gene Ontology annotations
Aspect: biological process
Evidence codes: IGI genetic interaction; IMP mutant phenotype

Genes annotated directly (1):
- GSF2 (Gsf2p): involved in, IGI with HXT1 PMID:10377429; IMP PMID:10377429

GO term: protein localization to cell surface
A process in which a protein is transported to, or maintained in, a location within the external part of the cell wall and/or plasma membrane.
Identifier: GO:0034394
Synonyms: protein localisation at cell surface; protein localization at cell surface
Parent terms: is a intracellular protein localization
